# PRDM15 (PR/SET domain 15)

Organism: Homo sapiens
Source: ChEA3 tissue library, retina
Content: genes co-expressed with the factor in samples of this tissue

Co-expressed genes (300):
GDA, HOXC10, H2AC19, RNF182, MAGEA3, OTULINL, SLC12A3, RP1-169K13.3, PDCD6, FGL1, ART1, HOXA10, IGHV1OR15-4, RP11-361C13.1, HOXC13, TNFSF9, ZFHX3, RP11-448K10.1, S100P, RP11-470B22.1, LY6K, POU2AF2, CD70, SPC24, CPS1,
MAGEA6, HOXC11, C11orf86, GINS1, MAGEB6, HOXA13, CDYL2, HOXA11, CT83, SYT12, MAGEB2, PSCA, ALPI, PAGE1, ALPP, AKAP8P1, PKP3, OAS1, CCN5, ALPG, IGFL1P1, NPY4R2, MRPS35P3, CTC-295J13.3, DUSP9,
PTGES, MISP, SPINK6, DNMT3L, RPS24P17, RP3-363L9.1, HOXA10-HOXA9, FOXN1, NXPE2, PRSS21, TRMU, TLX3, RP11-599B13.9, RRM1, AC087762.1, AC092570.1, RP3-406C18.1, PNKDP1, ZNF831, BST2, RAP2CP1, HOXA6, AC007326.1, SLC25A24P1, RP11-471M2.4,
PCSK9, EPGN, LGALS9B, MYO19, MAGEA9, H3C15, H3C14, RP11-762N20.1, RP11-748H22.1, ACP4, CH17-38B12.4, URB1, OR51R1P, TEKTIP1, EIF1P4, SEC14L4, POLA1, CHAF1A, MYPN, OSBPL5, MFSD12, H4C9, GLP2R, AC006130.4, RP11-736N17.9,
HAUS5, RP11-144G6.13, RP11-775A1.2, ABCC2, CTD-2165H16.3, CDC6, H2AC12, C19orf33, IMPA2, SLC43A3, SNX18P2, FAM156A, SSU72L4, RPL18P13, ANXA2R, MCRIP2P1, TSR1, H3C13, ANXA8, RNY4P13, NPY4R, RPS2P25, PRAC2, RP11-810P12.1, NUP50,
KCNK15, AGFG2, CTD-2139B15.1, TMPRSS3, PASD1, DHX8, MCM5, HOXB6, OTULIN, CD24P2, RP11-718M20.5, RP1-142F18.2, TPT1P12, CRLF2, MTND3P1, NNT, PZP, SAPCD2P3, NPR1, SSU72P6, HOXC5, EPPK1, CARD10, STUM, RP11-666O2.4,
CTC-479C5.11, GJB3, OASL, H3C10, H2BC12, AC016577.1, PCNT, RP11-313M3.1, COLGALT1, P2RX5, MCM8, NUP98, PRR23A, CDA, GABRE, ASS1P1, PDE1A, EVPLL, MRI1, PTMAP4, MBNL3, RP11-589M2.1, CTD-2522E6.4, S100A4, H2BC15,
FNDC3CP, ZBTB35, SLC7A5P2, ASF1B, ENPP7, MTG2, RP11-145E5.5, H2BC7, GPATCH4, CTB-159G17.4, KNOP1, BRIX1, SLC35G6, VSIG10, RP11-460N20.3, RP13-766D20.1, AL022578.1, PRTN3, CTD-3222D19.2, EBP, HOXB7, H3C4, FBLN1, AL022344.2, ORC1,
MSLNL, CMC2, LIG1, MYZAP, MAGEB17, GTPBP3, TINCR, MYC, FZD10, GKN2, CFD, EN2, RP11-354B3.1, H4C11, FANCB, SOX17, TESC, CLDN7, RP1-85D24.1, ZBTB45P2, RHOV, UCK2, SACK1A, CTD-2015B23.2, PRR25,
CTD-2116N17.1, HOXA9, H4C14, MSLN, CHAF1B, NKX2-3, KRT16P1, CSGALNACT1, WDR55, PITX1, MCM2, RP6-149D17.1, HOXC9, VTI1BP4, VWDE, PRPS2, DNMT1, HMGN1P16, HMGN1P2, CITED4, TICRR, ECEL1P1, ALPK2, RP11-23J18.1, SNRPCP5,
IL27RA, CAPG, BARHL1, RP1-4G17.5, SSTR1, TMEM238, LONRF3, CARD6, ECEL1P3, TFRC, RHOG, RP11-241M13.2, DNAJC21, CTD-2138O14.1, RP11-864G5.8, SVEP1, SMYD4, RNF223, RPL9P16, CDC45, ATP5MC1P6, CH507-9B2.2, CENPM, H2BC17, HMX3,
HAUS8, AC009133.22, IL6R, MTARC1, RP11-11M20.2, C20orf144, FEN1, NPNT, HDAC8, SMOC1, HNRNPA1P33, ANKRD60, SMC1A, HASPIN, SLC25A19, ZNF587B, PLCXD1, POLD1, SPACA6, DONSON, ZYG11A, RNASEH2A, RNF225, CALHM3, DBF4B
